Organism: Homo sapiens
Source: Harmonizome dataset Sanger Dependency Map Cancer Cell Line Proteomics
Set type: cell line
Association: gene-cell line associations by differential expression of genes across cell lines
Measurement: protein expression by mass spectrometry

Higher abundance (100):
- ZNF185 (zinc finger protein 185 with LIM domain)
- BRINP1 (BMP/retinoic acid inducible neural specific 1)
- VPS45 (vacuolar protein sorting 45 homolog)
- TMEM87A (transmembrane protein 87A)
- SMC5 (structural maintenance of chromosomes 5)
- PPFIA1 (PPFI scaffold protein A1)
- PRR36 (proline rich 36)
- HINT3 (histidine triad nucleotide binding protein 3)
- AIP (AHR interacting HSP90 co-chaperone)
- PRADC1 (protease associated domain containing 1)
- DIP2B (DIP2 acetate--CoA ligase B (putative))
- ERC1 (ELKS/RAB6-interacting/CAST family member 1)
- METTL16 (methyltransferase 16, RNA N6-adenosine)
- ANXA8L1 (annexin A8 like 1)
- KRT4 (keratin 4)
- OGFOD1 (2-oxoglutarate and iron dependent oxygenase domain containing 1)
- PDLIM1 (PDZ and LIM domain 1)
- DHX38 (DEAH-box helicase 38)
- RDX (radixin)
- CAVIN2 (caveolae associated protein 2)
- ANXA8 (annexin A8)
- CLIP1 (CAP-Gly domain containing linker protein 1)
- ANKH (ANKH inorganic pyrophosphate transport regulator)
- SERPINB5 (serpin family B member 5)
- PPP6C (protein phosphatase 6 catalytic subunit)
- ACTR3 (actin related protein 3)
- GTSE1 (G2 and S-phase expressed 1)
- ERMP1 (endoplasmic reticulum metallopeptidase 1)
- CTTN (cortactin)
- ATG5 (autophagy related 5)
- BAIAP2L1 (BAR/IMD domain containing adaptor protein 2 like 1)
- KRT13 (keratin 13)
- RER1 (retention in endoplasmic reticulum sorting receptor 1)
- PSRC1 (proline and serine rich coiled-coil 1)
- DGKA (diacylglycerol kinase alpha)
- CAPZB (capping actin protein of muscle Z-line subunit beta)
- MCAT (malonyl-CoA-acyl carrier protein transacylase)
- WAC (WW domain containing adaptor with coiled-coil)
- EPB41L1 (erythrocyte membrane protein band 4.1 like 1)
- TRAFD1 (TRAF-type zinc finger domain containing 1)
- ZNF462 (zinc finger protein 462)
- ACOX3 (acyl-CoA oxidase 3, pristanoyl)
- AP1M1 (adaptor related protein complex 1 subunit mu 1)
- SPRR3 (small proline rich protein 3)
- MRPS21 (mitochondrial ribosomal protein S21)
- PPP1R13L (protein phosphatase 1 regulatory subunit 13 like)
- SLC7A6OS (solute carrier family 7 member 6 opposite strand)
- ACE2 (angiotensin converting enzyme 2)
- KDM2A (lysine demethylase 2A)
- TRIM4 (tripartite motif containing 4)
- NR2C2 (nuclear receptor subfamily 2 group C member 2)
- MPI (mannose phosphate isomerase)
- FAM117B (family with sequence similarity 117 member B)
- COG5 (component of oligomeric golgi complex 5)
- YWHAB (tyrosine 3-monooxygenase/tryptophan 5-monooxygenase activation protein beta)
- ASCC2 (activating signal cointegrator 1 complex subunit 2)
- CHMP4B (charged multivesicular body protein 4B)
- ARPC2 (actin related protein 2/3 complex subunit 2)
- TNFAIP2 (TNF alpha induced protein 2)
- KRT5 (keratin 5)
- AP1B1 (adaptor related protein complex 1 subunit beta 1)
- RBMS1 (RNA binding motif single stranded interacting protein 1)
- PXN (paxillin)
- TRAM1 (translocation associated membrane protein 1)
- TRIM16 (tripartite motif containing 16)
- GSTP1 (glutathione S-transferase pi 1)
- S100A2 (S100 calcium binding protein A2)
- OR4A7P (olfactory receptor family 4 subfamily A member 7 pseudogene)
- IVL (involucrin)
- RWDD1 (RWD domain containing 1)
- CEL (carboxyl ester lipase)
- FADD (Fas associated via death domain)
- AMOT (angiomotin)
- CAST (calpastatin)
- FBXO7 (F-box protein 7)
- CDK13 (cyclin dependent kinase 13)
- SFN (stratifin)
- BPGM (bisphosphoglycerate mutase)
- CCNYL1 (cyclin Y like 1)
- RAC1 (Rac family small GTPase 1)
- TFG (trafficking from ER to golgi regulator)
- AAK1 (AP2 associated kinase 1)
- ARHGAP35 (Rho GTPase activating protein 35)
- ACTR6 (actin related protein 6)
- EIF6 (eukaryotic translation initiation factor 6)
- BAG1 (BAG cochaperone 1)
- OGFR (opioid growth factor receptor)
- KRT80 (keratin 80)
- IRF6 (interferon regulatory factor 6)
- LIMA1 (LIM domain and actin binding 1)
- DTX3L (deltex E3 ubiquitin ligase 3L)
- ALDH1A3 (aldehyde dehydrogenase 1 family member A3)
- BUD31 (BUD31 spliceosome associated protein)
- RYBP (RING1 and YY1 binding protein)
- CAPN1 (calpain 1)
- SSH3 (slingshot protein phosphatase 3)
- TRRAP (transformation/transcription domain associated protein)
- CORO1B (coronin 1B)
- RXRA (retinoid X receptor alpha)
- CNOT12 (CCR4-NOT transcription complex subunit 12)

Lower abundance (100):
AAAS ABCC5 ACAP2 ACBD6 ADGRL2 AGTRAP AMER2 ANKRD13A APOO ARMC8 BEX4 BUD13 CAAP1 CARS2 CBX8 CCDC90B CD63 CDC42BPG CDK2AP1 CDK6 CEP350 CLASP1 CLP1 CNTRL COLEC12
CPNE8 CYP2S1 DAP3 DDX51 DESI1 DMAP1 DPP9 DTX4 EMG1 ERGIC2 F2 FAHD2A FHL3 GAN GGA3 GLE1 GVINP1 HMGN5 HOXA10 IRS1 KDM1B KLHL40 LAMA3 LAMTOR1 LOC100421265
LOC101928860 LOC105373961 LONP1 LRP1 MBLAC2 MECR MIR3910-2 MORC4 MRPL9 MRPS15 MTFR1L NGLY1 NOTCH3 NUP188 NUP85 PAK1 PDHA1 PDHB PDSS2 PELP1 PLAG1 POGLUT1 POLG2 PPP1R9B RFX1
RNF149 ROMO1 RP2 RRN3 SACM1L SLC4A2 SLC4A7 SLC9D1 SRBD1 SRR STRBP SYK TACC2 TEX10 TIMM10B TIMM8A TLN2 TRMT2B UBE3A UBFD1 VMA21 VPS33A VPS51 WARS2 XPO6

Gene list: CAL-29
cell line derived from Bladder Carcinoma Tumour (Cell Model Passports, SIDM00936)
Link: https://cellmodelpassports.sanger.ac.uk/passports/SIDM00936
